MBD2 (methyl-CpG binding domain protein 2)
Homo sapiens, ChEA3, ARCHS4 co-expression library

Content: the 300 genes whose expression follows the factor's most closely across public RNA-seq samples

Co-expressed genes (300):
STAT6, EHBP1L1, KLF13, TLN1, TNIP1, ELF4, RAPGEF1, ZBTB7B, LCP1, CSK, CHMP4B, FAM120A, IQGAP1, DOCK2, VASP, MYO9B, ISY1-RAB43, TAP2, TRIM25, ARAP1, CTSS, MKNK2, GNAI2, LYN, GRK2,
ANXA11, PRKCD, ARHGAP30, WIPF1, PPP1R9B, MYH9, PPP1R18, ACTR2, RAB35, MSN, MDFIC, MCL1, FBRS, NFKB2, PPP6R1, SH3BP1, SP1, SBNO2, MAPKAPK2, NCF2, ATP11B, KHNYN, PTK2B, ANXA6, CAST,
ARHGEF2, RAP1A, MAN2B1, TGFB1, UBALD2, CYBB, CRYBG1, FMNL1, RFTN1, ZDHHC5, WDR1, PICALM, IL4R, TYK2, GRK6, PPTC7, IGHD1-1, IGHD1-14, IGHD1-20, IGHD1-26, IGHD1-7, IGHD1OR15-1A, IGHD1OR15-1B, IGHD2-21, IGHD4-11,
IGHD4-17, IGHD4-23, IGHD4-4, IGHD4OR15-4A, IGHD4OR15-4B, IGHD5-12, IGHD5-18, IGHD5-24, IGHD5-5, IGHD5OR15-5A, IGHD5OR15-5B, IGHD6-13, IGHD6-19, IGHD6-25, IGHD6-6, IGHD7-27, IGHVIII-22-2, TRBD1, TRDD1, TRDD2, TRDD3, NMTRS-TGA3-1, TRIM60P10Y, ELOCP4, EFHD2,
KRTAP5-14P, TSPY21P, IGHD3OR15-3A, IGHD3OR15-3B, SZRD1, CTSZ, LGALS9, MYO1G, ELOCP13, MBNL1, STK10, NOP9, NADK, YWHAEP2, HCLS1, SMCR8, TSPY16P, HCK, MTND3P3, PTPN6, LRP10, GMIP, NBEAL2, CCDC69, IGHD2OR15-2A,
IGHD2OR15-2B, FGR, TGFBR2, ERAP1, MPEG1, CAB39, ANKRD13A, RASSF3, ELOCP9, LAMP1, OGFR, MAP3K3, CYTH1, TBC1D2B, LILRB2, MARK2, CDY8P, LY75, TLR8, TRIP12, RNF19B, PBX2, MTND3P20, TCIRG1, UHMK1,
UPF1, HLA-A, RPS6KA1, FNBP1, TFEB, KDM2A, PI4K2B, RXRA, UBE2Q1, TLR4, WAS, DNM2, CEBPB, ETS1, JADE2, EML3, SUN2, ARHGEF1, CAPNS1, SMAP2, WDFY4, CD79A, IGF2R, MTPN, SEPTIN9,
PSD4, LAPTM5, APH1A, DOK3, MLLT6, MOB3A, PLEKHO2, EHD1, ZDHHC7, UNC93B1, LASP1, SH3BP5L, TNFRSF14, PTPRJ, KIAA0040, FCRLA, SPI1, CSNK1G2, CTDNEP1, AKNA, U2AF2, WDTC1, FOSL2, PATL1, PACSIN2,
NCF1C, N4BP1, ITGB2, PPP1R12C, ACTR3, CTDSP1, SYK, ELOCP10, ELOCP34, SLFN5, ERGIC1, MINK1, MTA2, CORO1A, MAP3K5, XPO6, PLEKHO1, UBTF, TTC7A, FGL2, DOCK8, CRIPTOP1, USP9YP24, FLII, PACS1,
ATXN7L3, IGKV2D-36, TRAF3, ALOX5, MVP, EVI2B, RPL28, ARRB2, CMTR1, BLTP2, TNFRSF1B, OAS2, DBNL, CARD11, PLCB2, SLC6A6, SLC15A3, AHNAK, BTK, NIN, HNRNPUL1, CD48, LNPEP, HNRNPUL2, TPT1,
STRN, TFE3, BLK, ARHGAP45, NCKAP1L, ACSL1, RAD23B, ZMIZ2, PTBP3, LSP1, PLEKHA2, STAT1, STK40, IGHVII-67-1, NIBAN1, CHD3, BCL2, FCER2, GRINA, MGAT1, BRK1P2, SF1, SH3KBP1, DIAPH1, MOGS,
RPS6KA4, APOL6, MEF2D, NLRC4, UBE2J1, FURIN, RIN3, HLA-B, RETSAT, SART1, ZDHHC18, ARHGAP4, SUPT6H, ZNRF2, IKZF1, ALDH7A1, CCDC88B, MYO1E, SIRPA, TMEM259, SIPA1, RAB5C, MAP7D1, PIK3CD, TLE5
